Organism: Xenopus laevis
Source: Gene Ontology annotations
Aspect: biological process
Evidence codes: IDA direct assay; IEA electronic annotation; ISS sequence or structural similarity

Genes annotated directly (3):
- inip.S (INTS3 and NABP interacting protein S homeolog): acts upstream of or within, IEA; ISS
- traip.L (TRAF interacting protein L homeolog): acts upstream of or within, IDA PMID:30979826
- vcp.S (valosin containing protein S homeolog): acts upstream of or within, IDA PMID:30979826

Genes annotated directly: acts upstream of or within, IEA (97):
alkbh2.L, alkbh3.L, apex1.L, apex1.S, apex2.L, atm.L, blm.L, blm.S, brca1.L, brca2.L, brcc3.L, cry-dash.L, dclre1a.L, ddb2.L, dmap1.L, dmc1.L, dntt.L, eepd1.L, eme1.L, eme2.L, ercc1.L, ercc4.L, ercc6.L, fan1.L, fancd2.L,
fanci.L, fancm.L, gtf2h2.S, hmces.L, hus1.L, ino80.L, lig1.L, lig3.L, lig4.L, mbd4.L, mms19.L, mutyh.L, nbn.L, neil2.L, neil3.L, nsmce1.L, nsmce4a.L, nsmce4a.S, ogg1.L, parp2.L, parp2.S, phr.L, pif1.L, pnkp.S, polb.S,
pole.L, polh.S, poli.S, polk.L, poll.L, polm.S, prkdc.L, rad17.L, rad50.L, rad50.S, rad51.L, rad51.S, rad51c.L, rad51d.L, rad52.S, rad9a.L, rad9b.L, rbbp8.L, recql.L, recql5.L, rev1.L, rev1.S, rev3l.L, rev3l.S, rfc1.L,
rfc3.L, rpa1.L, rpa2.L, rpa2.S, rpa3.L, rpa3.S, rtel1.L, slx1a.L, slx4.L, sprtn.S, supt16h.L, tdp1.L, trex2.S, ung.L, uvrag.L, uvrag.S, wrn.L, wrnip1.L, XB5765667.L, xpc.L, xrcc3.L, xrcc5.L

Genes annotated directly: acts upstream of or within, ISS (13):
- cenps.L (centromere protein S L homeolog)
- fmr1.L (fragile X messenger ribonucleoprotein 1 L homeolog)
- fmr1.S (fragile X messenger ribonucleoprotein 1 S homeolog)
- kmt5b.L (lysine methyltransferase 5B L homeolog)
- kmt5b.S (lysine methyltransferase 5B S homeolog)
- kmt5c.L (lysine (K)-specific methyltransferase 5C L homeolog)
- nabp2.L (nucleic acid binding protein 2 L homeolog)
- nabp2.S (nucleic acid binding protein 2 S homeolog)
- nme3.L (NME/NM23 nucleoside diphosphate kinase 3 L homeolog)
- nme3.S (NME/NM23 nucleoside diphosphate kinase 3 S homeolog)
- npm1.S (nucleophosmin (nucleolar phosphoprotein B23, numatrin) S homeolog)
- psme4.L (proteasome activator subunit 4 L homeolog)
- ube2t.S (ubiquitin conjugating enzyme E2T S homeolog)

Shown not to apply (1):
pola1.S

Further genes annotated to more specific terms (85):
- spata22.L (spermatogenesis associated 22 L homeolog)
- mus81.L (MUS81 structure-specific endonuclease subunit L homeolog)
- fancf.L (FA complementation group F L homeolog)
- gtf2h1.S (general transcription factor IIH subunit 1 S homeolog)
- gtf2h5.L (general transcription factor IIH subunit 5 L homeolog)
- pola1.S (polymerase (DNA directed), alpha 1, catalytic subunit S homeolog)
- mre11.L
- xndc1n.L (XRCC1 N-terminal domain containing 1, N-terminal like L homeolog)
- ddx1.L (DEAD/H-box helicase 1 L homeolog)
- sfr1.L
- faap100.L (FA core complex associated protein 100 L homeolog)
- tdg.S (thymine DNA glycosylase S homeolog)
- mgme1.S (mitochondrial genome maintenance exonuclease 1 S homeolog)
- nhej1.S (non-homologous end joining factor 1 S homeolog)
- gtf2h3.L (general transcription factor IIH subunit 3 L homeolog)
- exo1.S (exonuclease 1 S homeolog)
- mcm9.L
- samhd1.L (SAM domain and HD domain 1 L homeolog)
- xrcc4.L
- parp1.L (poly(ADP-ribose) polymerase 1 L homeolog)
- xpa.L (xeroderma pigmentosum, complementation group A L homeolog)
- fancl.L (FA complementation group L L homeolog)
- pms2.L
- rfwd3.L (ring finger and WD repeat domain 3 L homeolog)
- zfyve26.L (zinc finger FYVE-type containing 26 L homeolog)
- rad23b.L
- fen1.L (flap structure-specific endonuclease 1 L homeolog)
- ercc2.L
- mms22l.L
- msh3.L (mutS homolog 3 L homeolog)
- babam2.L (BRISC and BRCA1 A complex member 2 L homeolog)
- aplf.L (aprataxin and PNKP like factor L homeolog)
- dna2.S (DNA replication helicase/nuclease 2 S homeolog)
- mlh3.L (mutL homolog 3 L homeolog)
- rnf8.S (ring finger protein 8, E3 ubiquitin protein ligase S homeolog)
- cdca5.L (cell division cycle associated 5 L homeolog)
- rnf168.L (ring finger protein 168, E3 ubiquitin protein ligase L homeolog)
- xrcc1.L
- tdp2.S (tyrosyl-DNA phosphodiesterase 2 S homeolog)
- babam1.L (BRISC and BRCA1 A complex member 1 L homeolog)
- ercc5.L
- palb2.L (partner and localizer of BRCA2 L homeolog)
- fignl1.L (fidgetin-like 1 L homeolog)
- nsmce2.L (NSE2 (MMS21) homolog, SMC5-SMC6 complex SUMO ligasee L homeolog)
- mcm8.L
- fanca.L (FA complementation group A L homeolog)
- smc5.S (structural maintenance of chromosomes 5 S homeolog)
- fto.L (FTO alpha-ketoglutarate dependent dioxygenase L homeolog)
- msh2.L (mutS homolog 2 L homeolog)
- faap24.L (FA core complex associated protein 24 L homeolog)
- tp53bp1.L (tumor protein p53 binding protein 1 L homeolog)
- mgme1.L (mitochondrial genome maintenance exonuclease 1 L homeolog)
- fancg.S (FA complementation group G S homeolog)
- ercc8.S
- fancc.L (FA complementation group C L homeolog)
- rnaseh2a.L (ribonuclease H2 subunit A L homeolog)
- abraxas1.S (abraxas 1, BRCA1 A complex subunit S homeolog)
- rad23b.S
- parp3.L (poly(ADP-ribose) polymerase family member 3 L homeolog)
- gtf2h1.L (general transcription factor IIH subunit 1 L homeolog)
- msh5.L (mutS homolog 5 L homeolog)
- mlh1.S (mutL homolog 1 S homeolog)
- rnf8.L (ring finger protein 8, E3 ubiquitin protein ligase L homeolog)
- polq.L (polymerase (DNA directed), theta L homeolog)
- hells.L (helicase, lymphoid specific L homeolog)
- smchd1.L (structural maintenance of chromosomes flexible hinge domain containing 1 L homeolog)
- mpg.L (N-methylpurine DNA glycosylase L homeolog)
- aptx.L (aprataxin L homeolog)
- fen1.S (flap structure-specific endonuclease 1 S homeolog)
- xrcc6.L
- ercc3.L
- cdca5.S (cell division cycle associated 5 S homeolog)
- msh6.L (mutS homolog 6 L homeolog)
- smug1.L (single-strand-selective monofunctional uracil-DNA glycosylase 1 L homeolog)
- mbtd1.L (mbt domain containing 1 L homeolog)
- gtf2h4.S (general transcription factor IIH subunit 4 S homeolog)
- rfwd3.S (ring finger and WD repeat domain 3 S homeolog)
- usp47.L (ubiquitin specific peptidase 47 L homeolog)
- topbp1.L (DNA topoisomerase II binding protein 1 L homeolog)
- rnf138.S (ring finger protein 138 S homeolog)
- pms1.S
- mnat1.L (MNAT1, CDK activating kinase assembly factor L homeolog)
- csnk2a1.S (casein kinase 2, alpha 1 polypeptide S homeolog)
- rnf168.S (ring finger protein 168, E3 ubiquitin protein ligase S homeolog)
- rdm1.L (RAD52 motif containing 1 L homeolog)

GO term: DNA repair
The process of restoring DNA after damage. Genomes are subject to damage by chemical and physical agents in the environment (e.g. UV and ionizing radiations, chemical mutagens, fungal and bacterial toxins, etc.) and by free radicals or alkylating agents endogenously generated in metabolism. DNA is also damaged because of errors during its replication. A variety of different DNA repair pathways have been reported that include direct reversal, base excision repair, nucleotide excision repair, photoreactivation, bypass, double-strand break repair pathway, and mismatch repair pathway.
Identifier: GO:0006281
Parent terms: is a DNA metabolic process; is a DNA damage response
Child terms with annotated genes: single strand break repair (5); recombinational repair (24); DNA synthesis involved in DNA repair (1); base-excision repair (17); nucleotide-excision repair (20); mismatch repair (12); double-strand break repair (60); DNA alkylation repair (3); interstrand cross-link repair (14); mitochondrial DNA repair (3); UV-damage excision repair (1); protein-DNA covalent cross-linking repair (3)
